cobalamin transport
Sus scrofa, Gene Ontology annotations

The directed movement of cobalamin (vitamin B12), a water-soluble vitamin characterized by possession of a corrin nucleus containing a cobalt atom, into, out of or within a cell, or between cells, by means of some agent such as a transporter or pore.

Identifier: GO:0015889
Synonyms: vitamin B12 transport
Parent terms: is a vitamin transport; is a nitrogen compound transport
Aspect: biological process
Evidence codes: IBA biological aspect of ancestor; IEA electronic annotation

Genes annotated directly (3):
- CBLIF (cobalamin binding intrinsic factor): involved in, IEA; IBA
- TCN1 (transcobalamin 1): involved in, IEA; IBA
- TCN2 (transcobalamin 2): involved in, IEA; IBA

Genes annotated directly: involved in, IEA (4):
LMBRD1 CD320 LOC100521743 ABCD4
